Organism: Rattus norvegicus
Source: Gene Ontology annotations
Aspect: biological process
Evidence codes: IBA biological aspect of ancestor; IDA direct assay; IEA electronic annotation; IMP mutant phenotype; ISO sequence orthology; ISS sequence or structural similarity

Genes annotated directly (30):
- Khdrbs1 (KH RNA binding domain containing, signal transduction associated 1): involved in, IDA PMID:15345239; ISS; IBA; IEA; 1 more
- Rbm15b (RNA binding motif protein 15B): involved in, IBA; ISO
- Rbfox3 (RNA binding fox-1 homolog 3): acts upstream of or within, ISO | involved in, IEA
- Puf60 (poly-U binding splicing factor 60): involved in, IEA; IBA
- Rbpms2 (RNA binding protein, mRNA processing factor 2): involved in, IDA PMID:31283468
- Eif4a3 (eukaryotic translation initiation factor 4A3): involved in, ISS
- Smu1 (SMU1, DNA replication regulator and spliceosomal factor): involved in, ISS
- Mbnl3 (muscleblind-like splicing regulator 3): involved in, IEA
- Nsrp1 (nuclear speckle splicing regulatory protein 1): involved in, IEA; ISS; ISO
- Mbnl1 (muscleblind-like splicing regulator 1): involved in, IMP PMID:31283468; IEA
- Ddx43 (DEAD-box helicase 43): involved in, IEA
- Rbmxl1 (Rbmx like 1): involved in, IDA PMID:19282290
- Rbfox1 (RNA binding fox-1 homolog 1): acts upstream of or within, ISO | involved in, IEA
- Khdrbs3 (KH RNA binding domain containing, signal transduction associated 3): involved in, IDA PMID:15345239; IBA
- Srsf6 (serine and arginine rich splicing factor 6): acts upstream of or within, ISO | involved in, ISS; ISO
- Mbnl2 (muscleblind-like splicing regulator 2): acts upstream of or within, ISO | involved in, IMP PMID:31283468; IEA
- Celf4 (CUGBP, Elav-like family member 4): acts upstream of or within, ISO | involved in, IEA; ISO
- Rbm24 (RNA binding motif protein 24): involved in, IDA PMID:27289039; IBA; IEA; ISO
- Rbm20 (RNA binding motif protein 20): involved in, IDA PMID:27289039; IMP PMID:33805770
- Rbm8a (RNA binding motif protein 8A): involved in, ISS; IEA; ISO
- Rbm5 (RNA binding motif protein 5): involved in, ISS; IEA; ISO
- Rbpms (RNA binding protein, mRNA processing factor): involved in, IMP PMID:37548402
- Srrm4 (serine/arginine repetitive matrix 4): acts upstream of or within, ISO | involved in, ISO
- Myod1 (myogenic differentiation 1): acts upstream of or within, ISO | involved in, ISS PMID:9525963
- Rbm4 (RNA binding motif protein 4): acts upstream of or within, ISO | involved in, IEA; ISO
- Arglu1 (arginine and glutamate rich 1): involved in, ISS; IEA; ISO
- Rbfox2 (RNA binding fox-1 homolog 2): acts upstream of or within, ISO | involved in, IMP PMID:27239029; IMP PMID:28993448; IMP PMID:31778749; IMP PMID:35641779; 4 more
- Dyrk1a (dual specificity tyrosine phosphorylation regulated kinase 1A): involved in, IDA PMID:21215488; IDA PMID:22767602
- Rbm25 (RNA binding motif protein 25): involved in, IBA; ISO
- Nova1: involved in, ISS; IBA; ISO

Genes annotated directly: involved in, IEA; ISO (6):
Ddx17, Ddx5, Rbm47, Thumpd2, Tia1, Wtap

Genes annotated directly: involved in, ISS; ISO (10):
Hnrnpl, Zbtb7a, Fmr1, Rnps1, Tra2b, Rest, Thrap3, Fblim1, Ptbp1, Magoh

Genes annotated directly: acts upstream of or within, ISO | involved in, IBA (4):
Rbm11, Celf1, Srsf2, Ythdc1

Genes annotated directly: involved in, ISO (7):
Sap18 Celf6 Arb2a Banp Rbmx Hnrnpu Hnrnpa1

Genes annotated directly: involved in, IBA (11):
- Celf2 (CUGBP, Elav-like family member 2)
- Khdrbs2 (KH RNA binding domain containing, signal transduction associated 2)
- Rbm14 (RNA binding motif protein 14)
- Rbm4b (RNA binding motif protein 4B)
- Rbm7 (RNA binding motif protein 7)
- Srsf1 (serine and arginine rich splicing factor 1)
- Srsf19 (serine and arginine rich splicing factor 19)
- Srsf3 (serine and arginine rich splicing factor 3)
- Srsf5 (serine and arginine rich splicing factor 5)
- Srsf7 (serine and arginine rich splicing factor 7)
- Srsf9 (serine and arginine rich splicing factor 9)

Genes annotated directly: involved in, IBA; IEA; ISO (5):
- Celf3 (CUGBP, Elav-like family member 3)
- Celf5 (CUGBP, Elav-like family member 5)
- Nova2
- Rbm15 (RNA binding motif protein 15)
- Srsf12 (serine and arginine rich splicing factor 12)

GO term: regulation of alternative mRNA splicing, via spliceosome
Any process that modulates the frequency, rate or extent of alternative splicing of nuclear mRNAs.
Identifier: GO:0000381
Synonyms: regulation of alternative nuclear mRNA splicing, via spliceosome
Parent terms: is a regulation of mRNA splicing, via spliceosome
Regulates: regulates alternative mRNA splicing, via spliceosome
